Set: HDR through Single Strand Annealing (SSA)
Species: Homo sapiens
Database: Harmonizome dataset Reactome Pathways 2024
Link: https://reactome.org/PathwayBrowser/#/R-HSA-5685938
Set type: pathway
Association: protein-pathway associations from curated pathways
Measurement: association by literature curation

Genes (37):
- ABL1 (ABL proto-oncogene 1, non-receptor tyrosine kinase)
- ATM (ATM serine/threonine kinase)
- ATR (ATR checkpoint kinase)
- ATRIP (ATR interacting protein)
- BARD1 (BRCA1 associated RING domain 1)
- BLM (BLM RecQ like helicase)
- BRCA1 (BRCA1 DNA repair associated)
- BRIP1 (BRCA1 interacting DNA helicase 1)
- DNA2 (DNA replication helicase/nuclease 2)
- ERCC1 (ERCC excision repair 1, endonuclease non-catalytic subunit)
- ERCC4 (ERCC excision repair 4, endonuclease catalytic subunit)
- EXO1 (exonuclease 1)
- HUS1 (HUS1 checkpoint clamp component)
- KAT5 (lysine acetyltransferase 5)
- MRE11 (MRE11 double strand break repair nuclease)
- NBN (nibrin)
- RAD1 (RAD1 checkpoint DNA exonuclease)
- RAD17 (RAD17 checkpoint clamp loader component)
- RAD50 (RAD50 double strand break repair protein)
- RAD51 (RAD51 recombinase)
- RAD52 (RAD52 DNA repair protein)
- RAD9A (RAD9 checkpoint clamp component A)
- RAD9B (RAD9 checkpoint clamp component B)
- RBBP8 (RB binding protein 8, endonuclease)
- RFC2 (replication factor C subunit 2)
- RFC3 (replication factor C subunit 3)
- RFC4 (replication factor C subunit 4)
- RFC5 (replication factor C subunit 5)
- RHNO1 (RAD9-HUS1-RAD1 interacting nuclear orphan 1)
- RMI1 (RecQ mediated genome instability 1)
- RMI2 (RecQ mediated genome instability 2)
- RPA1 (replication protein A1)
- RPA2 (replication protein A2)
- RPA3 (replication protein A3)
- TOP3A (DNA topoisomerase III alpha)
- TOPBP1 (DNA topoisomerase II binding protein 1)
- WRN (WRN RecQ like helicase)
